N,N-dimethylaniline monooxygenase activity
Candida tropicalis MYA-3404, Gene Ontology annotations

Catalysis of the reaction: N,N-dimethylaniline + NADPH + H+ + O2 = N,N-dimethylaniline N-oxide + NADP+ + H2O.

Identifier: GO:0004499
Synonyms: dimethylaniline monooxygenase (N-oxide-forming) activity; methylphenyltetrahydropyridine N-monooxygenase activity
Parent terms: is a oxidoreductase activity, acting on paired donors, with incorporation or reduction of molecular oxygen, NAD(P)H as one donor, and incorporation of one atom of oxygen
Aspect: molecular function
Evidence codes: IEA electronic annotation

Genes annotated directly (3):
- CTRG_02278 (uncharacterized protein): enables, IEA
- CTRG_02446 (uncharacterized protein): enables, IEA
- CTRG_04420 (N,N-dimethylaniline monooxygenase): enables, IEA
